Nitroglycerin
Homo sapiens, Harmonizome dataset CTD Gene-Chemical Interactions

A nitroglycerol that is glycerol in which the hydrogen atoms of all three hydroxy groups are replaced by nitro groups. It acts as a prodrug, releasing nitric oxide to open blood vessels and so alleviate heart pain. (Chemical Entities of Biological Interest Ontology, CHEBI_28787)

Link: http://ctdbase.org/detail.go?type=chem&acc=D005996
Set type: chemical
Association: gene-chemical associations by manual literature curation
Measurement: association by literature curation

Genes (45):
ALDH2, B2M, BCL2, C3, CALCA, CASP1, CASP10, CASP3, CAT, CNR1, CTNNB1, CXCL8, CYBB, EDN1, ELANE, FAAH, FAS, FOS, GNB3, GPX1, GSTA3, GSTM2, GUCY1A1, GUCY1B1, HMOX1,
IL1B, IL6, MGLL, MMP9, MPO, NCF1, NOS1, NOS2, NOS3, NPY, PARP1, PDE1A, PRKG1, RELA, REN, SOD2, TAC1, TCF4, TNF, VASP
